ribonucleotide excision repair
Candida albicans SC5314, Gene Ontology annotations

The pathway by which a ribonucleotide is removed from DNA and replaced by a deoxyribonucleotide. The ribonucleotide is incised by RNase H2, and further excised by an endonuclease. The resulting 1 nt gap is then repaired by DNA polymerase and DNA ligase.

Identifier: GO:1990516
Parent terms: is a mismatch repair involved in maintenance of fidelity involved in DNA-dependent DNA replication
Aspect: biological process
Evidence codes: IBA biological aspect of ancestor; IEA electronic annotation

Genes annotated directly (1):
- RNH35 (ribonuclease H2 catalytic subunit): acts upstream of or within, IEA | involved in, IBA
